# glycerol dehydrogenase (NADP+) activity

Organism: Drosophila melanogaster
Source: Gene Ontology annotations
Aspect: molecular function
Evidence codes: IEA electronic annotation; ISS sequence or structural similarity

Catalysis of the reaction: glycerol + NADP+ = D-glyceraldehyde + NADPH.

Genes annotated directly (1):
- Akr1B (Aldo-keto reductase 1B): enables, ISS; IEA

Identifier: GO:0047956
Parent terms: is a oxidoreductase activity, acting on the CH-OH group of donors, NAD or NADP as acceptor
